Organism: Homo sapiens
Source: ChEA3, Enrichr query co-occurrence library
Content: the 300 genes that most often appear with the factor in gene lists submitted for enrichment analysis

Co-occurring genes (296):
HOXA5 HOXA7 HOXA3 HOXA9 HOXA2 HOXA4 HOXA10 HOXA11 HOXB6 HOXA1 HOXB5 HOXB3 HOXC6 HOXC4 HOXA13 OSER1 FOS MEIS1 HOXB8 EGR1 HOXD3 HOXD10 HOXB7 DDR2 HOXC9
HOXD8 HOXB2 HOXC8 HOXC5 NR2F2 HOXB4 AURKB HOXD4 HOXC10 PXDN HOXB9 TINAGL1 EVX1 PITX1 BHLHE40 VSIG2 SKAP2 MECOM HOXD11 NR2F1 NCOA3 KLF4 PRDM1 SOX4 EFNA2
HLX ADM PTP4A3 MEIS2 TBX2 PLPPR3 SMAD7 NR5A2 HOOK2 NR4A2 FOSL2 GATA2 SATB2 TBX3 EGR2 FOXC1 LRIG1 FOXD1 HHAT FOSB NFIX LFNG EBF3 ZIC2 HOXD9
CASZ1 SOCS1 SLC6A2 PAX3 MAFB ZFP36L1 FLI1 JUNB ETS1 PITX2 PRDM16 TBX15 ERRFI1 OSR2 COL2A1 CYP1B1 EEF1A2 SLIT2 DDIT4 WNT5A HOXA11-AS EGR3 MSX1 SMIM29 TFAP2A
NFIA PDGFRA PTGER4 DLEC1 HIC1 IRF8 FOXC2 FOXF2 GBX2 PCDHB16 MRTFA IRX5 DUSP6 FADS1 POLR1G ZIC1 GDF15 PDGFB DLX1 CPA4 HMGA2 EBF1 GATD3 GATA6 LEF1
JUN NFIB MN1 C1QTNF1 GATA3 HAND2 IRF1 TRIB1 ZEB2 LMNA LPAR1 LRRC32 CDKN1A NEXN PCDHGA5 NFATC1 CXCR4 NRN1 ZMIZ1 HHEX TWIST1 NPRL3 RUNX2 NOTCH1 THBS1
RGMA SIX1 ATF3 FGFR1 FOXF1 HOXD13 ALX4 CEBPB LOXL2 ZBTB16 RUNX1 BACH2 CXCL12 SMAD3 ZFHX3 SOX9 LHX6 ID1 IRX3 IGF2BP1 FADS2 ITM2C PKNOX2 HOXB13 RELN
RHOB BMP4 EN1 TGFBI BCL11A DUSP12 PDGFRB CTDSP2 FLNC CEBPA TCF7L2 NR5A1 CSTB DLX2 MELTF FZD9 EFNB2 KIF26B COL5A1 BDNF ANK1 COL12A1 LHX1 PAX9 ZFP36L2
FZD7 PRRX1 WT1 CDKN1C ARID5B IKZF1 CCL2 ID2 EBF2 BTG2 ICAM1 ALDH1A2 GADD45B LMX1B HOXD1 S100A10 TXNIP EGFR NRXN2 CREB5 IGF2 VDR SPRY4 NPPC NR4A3
PCDH7 DACH1 PFKFB3 FOXO1 ADGRG1 EOMES HOXC11 LTK PHGDH PAX7 CDKN2A CELSR1 TNS1 CHD6 CXCL2 FOXB1 ITPKA TBX4 COLEC11 SPRY1 NEUROG2 SHOX2 ID3 AUTS2 EN2
HS3ST3B1 GATA4 PLAU SYNPO PRXL2A PMEPA1 TWIST2 SLC39A8 ZFP36 GC ROBO3 ESR1 DNPEP MLF2 TRPM2 TNS3 LIF BCL6 PLPP3 NBL1 NAV2 RORA IGFBP3 DLK1 THBS2
PBX1 CCN1 PHLDB1 SLIT1 IGFBP5 SERPINB8 LHX9 HOXD12 FOXP2 MIR196B ADAM12 CDH15 SOCS2 MSX2 GAS1 SIM2 HEY1 CYP26B1 IGF1R HIF3A SMAD6

Transcription factor: HOXA6 (homeobox A6)
